immunodeficiency 98
Rattus norvegicus, Alliance of Genome Resources disease annotations

A combined T cell and B cell immunodeficiency that is characterized by recurrent infections associated with lymphoproliferation and autoinflammation in the first decade of life and that has material basis in hemizygous mutation in the TLR8 gene on chromosome Xp22.

Identifier: DOID:0061068
Synonyms: IMD98; inflammation, neutropenia, bone marrow failure, and lymphoproliferation caused by TLR8; INFLTR8; X-linked immunodeficiency 98 with autoinflammation
Parent terms: is a X-linked recessive disease; is a combined T cell and B cell immunodeficiency; is a Hereditary Autoinflammatory Diseases
Evidence codes: IEA electronic annotation

Associated genes (1):
- Tlr8 (toll-like receptor 8): implicated via orthology, IEA based on TLR8 (Hsa)
